# Lymphocyte:Undefined

Organism: Homo sapiens
Source: Enrichr library CellMarker Augmented 2021
Set type: marker genes of a cell type
Resource: http://biocc.hrbmu.edu.cn/CellMarker/

Genes (99):
ARHGAP25, TBX21, HLA-E, CD2, TLR1, IL18RAP, SASH3, APOL3, LCP2, SH2D1A, TRBC1, PRF1, PYHIN1, S1PR4, CD247, C11orf21, GZMB, SLAMF1, CD3E, CD3D, ICOS, IL16, GIMAP5, GVINP1, CD52,
CD96, P2RY10, IL33R, FGR, TRDC, NKG7, SLAMF6, BTLA, TAGAP, STX11, IL2RG, GBP5, GZMA, NCF4, VNN2, TNFSF8, CD53, ALOX5AP, GIMAP6, GPR174, SELPLG, IRF1, BIN2, DPEP2, KLRB1,
GPR65, TRAF3IP3, GZMH, EVI2B, GMFG, JAML, UBASH3A, IL2RB, SIRPG, GIMAP7, GNLY, CD40LG, SRGN, CTSS, TRAT1, GAB3, BCL2A1, NCR3, GIMAP2, CD69, CD244, LAPTM5, PLEK, LSP1, CCR7,
DOK2, LTB, GIMAP8, TRAC, CD300A, PTPRC, RASAL3, GZMK, GPR171, GIMAP1, CSF2RB, PTPN22, CD48, GRAP2, CYTH4, SAMSN1, IL18R1, HCLS1, CYTIP, SELL, TNFRSF1B, SNX20, CST7, GIMAP4
